# NAD(P)H dehydrogenase (quinone) activity

Organism: Saccharomyces cerevisiae S288C
Source: Gene Ontology annotations
Aspect: molecular function
Evidence codes: IBA biological aspect of ancestor; IDA direct assay; IEA electronic annotation; IMP mutant phenotype

Catalysis of the reaction: NAD(P)H + H+ + a quinone = NAD(P)+ + a quinol.

Genes annotated directly (3):
- LOT6 (flavin-dependent quinone reductase): enables, IDA PMID:17298444; IMP PMID:17298444; IBA
- PST2 (flavodoxin-like fold family protein): enables, IDA PMID:28499769; IEA; IBA
- YCP4 (flavodoxin-like fold family protein): enables, IEA

Further genes annotated to more specific terms (3):
- NDE1 (NADH-ubiquinone reductase (H(+)-translocating) NDE1)
- NDE2 (NADH-ubiquinone reductase (H(+)-translocating) NDE2)
- NDI1 (NADH-ubiquinone reductase (H(+)-translocating) NDI1)

Identifier: GO:0003955
Parent terms: is a oxidoreductase activity, acting on NAD(P)H, quinone or similar compound as acceptor
Child terms with annotated genes: NADH dehydrogenase (quinone) (non-electrogenic) activity (3)
